Na+/H+ exchanger
Homo sapiens, Harmonizome dataset InterPro Predicted Protein Domain Annotations

Link: https://www.ebi.ac.uk/interpro/entry/IPR004709
Set type: protein domain
Association: protein-protein domain associations by sequence similarity to domain signatures
Measurement: association by computational motif search

Genes (9):
- SLC9A3 (solute carrier family 9 member A3)
- SLC9A1 (solute carrier family 9 member A1)
- SLC9A8 (solute carrier family 9 member A8)
- SLC9A5 (solute carrier family 9 member A5)
- SLC9A7 (solute carrier family 9 member A7)
- SLC9A2 (solute carrier family 9 member A2)
- SLC9A9 (solute carrier family 9 member A9)
- SLC9A4 (solute carrier family 9 member A4)
- SLC9A6 (solute carrier family 9 member A6)
